Organism: Gallus gallus
Source: miEAA, miRBase Seed family mature

microRNAs (1):
gga-miR-6582-3p

microRNA set: ACUCUGG
